ACADL (Homo sapiens): relations recorded in curated interaction databases

ACADL interacts with ACTR3B (BioGRID) [PMID 33961781]; AGR2 (BioGRID) [PMID 30575818]; APP (IntAct/BioGRID) [PMID 28514442, 33961781]; EXOC1 (IntAct) [PMID 31413325]; GMFB (BioGRID) [PMID 33961781]; KLHDC2 (BioGRID) [PMID 33961781]; MTHFD2 (IntAct/BioGRID) [PMID 28514442, 33961781]; RAD50 (IntAct/BioGRID) [PMID 30021884]; RAP1B (BioGRID) [PMID 33961781]; SYT2 (IntAct/BioGRID) [PMID 26186194, 28514442, 33961781]; TGM1 (IntAct/BioGRID) [PMID 32296183]; TMPRSS11A (IntAct/BioGRID) [PMID 26186194, 28514442, 33961781]; TNFAIP6 (BioGRID) [PMID 33961781]; TTC9C (BioGRID) [PMID 33961781]; ZC3H7A (BioGRID) [PMID 33961781]; ZNF597 (BioGRID) [PMID 33961781].